# H3K9me3 T-cell acute lymphoblastic leukemia hg19

Organism: Homo sapiens
Source: Enrichr library ENCODE Histone Modifications 2015
Set type: genes marked by a histone modification in a cell type, from ChIP-seq
Resource: http://genome.ucsc.edu/ENCODE/downloads.html

Genes (1999):
AAK1, AARD, AARS1, AARSD1, ABCC4, ABCC8, ABL2, ABO, ACAA2, ACACA, ACCSL, ACO2, ACOT7, ACSM3, ACSS3, ACTB, ACTBL2, ACTL8, ACTR3B, ACVR2A, ADAM12, ADAM17, ADAM30, ADAM7, ADAMTS1,
ADAMTS20, ADAMTS5, ADAMTSL3, ADCY1, ADCY2, ADCY7, ADCY8, ADGRG6, ADIPOR2, ADM, ADRA2A, ADRA2C, ADSS2, ADTRP, AGGF1, AGPAT4, AGPS, AGTRAP, AHCYL2, AHR, AKAP10, AKAP11, AKR1B1, AKR1D1, AKR7L,
ALDH3B2, ALG1, ALG2, ALKAL1, ALKBH3, ALKBH8, AMN1, ANKFN1, ANKHD1, ANKHD1-EIF4EBP3, ANKK1, ANKRD1, ANKRD18A, ANKRD18B, ANKRD18DP, ANKRD26P3, ANKRD30A, ANKRD30B, ANKRD30BP2, ANKRD34C, ANKRD36BP2, ANKRD40, ANKRD54, ANO3, ANP32A-IT1,
ANP32D, ANXA3, AP1B1, API5, APOBEC3B, APOL3, APOL6, APP, ARF1, ARHGAP12, ARHGAP28, ARHGAP30, ARHGAP39, ARHGAP44, ARHGDIA, ARID3B, ARID4A, ARIH1, ARL4A, ARL4C, ARL5A, ARL5C, ARL8B, ARPC2, ARPP19,
ARPP21, ARSG, ARV1, ASB2, ASB4, ASCC2, ASCC3, ASCL1, ASPH, ASTN1, ASZ1, ATF7, ATF7IP2, ATG16L1, ATMIN, ATP2B1, ATP5F1B, ATP5F1E, ATP5F1EP2, ATP5IF1, ATP5MC3, ATP5MG, ATP6V0A1, ATP6V1E1, ATRN,
AURKB, BACC1, BARHL2, BASP1, BASP1-AS1, BBC3, BCAR3, BCAS2, BCL2L13, BCLAF1, BDNF, BEND6, BIRC6, BKGD, BLOC1S1, BLOC1S1-RDH5, BMI1, BMPER, BOD1L2, BOK, BOK-AS1, BORCS6, BPIFA2, BRD1, BRD7P3,
BRINP1, BRSK2, BSDC1, BTBD1, BTBD10, BTG3, BUB3, C11ORF48, C11orf87, C1orf50, C1orf74, C22orf39, C22orf46P, C4BPA, C5orf34, C5orf52, C6orf147, C7orf57, C8orf44, C8orf44-SGK3, C9orf163, C9orf72, CA10, CA8, CAAP1,
CABCOCO1, CABP5, CACHD1, CACNB4, CADM2, CADPS, CALM3, CALY, CARINH, CARM1, CASP2, CATSPERD, CATSPERE, CBLN1, CBLN2, CBR1, CCDC117, CCDC121, CCDC136, CCDC150, CCDC157, CCDC166, CCDC169, CCDC169-SOHLH2, CCDC180,
CCDC47, CCDC54, CCDC59, CCDC71, CCDC82, CCDC86, CCDC90B, CCL1, CCL16, CCL18, CCNB2, CCNL1, CCT6A, CD1A, CD200R1L, CD24, CD300A, CD300LD-AS1, CD3D, CD3G, CD40LG, CD5, CD7, CD84, CD99P1,
CDC27, CDC7, CDC73, CDCA4, CDH11, CDH18, CDH2, CDH7, CDH8, CDIN1, CDIP1, CDK10, CDK16, CDK5RAP2, CDKL2, CDKN1B, CDKN2B, CDKN2C, CDKN3, CDR1, CEBPD, CECR7, CELSR3, CENPI, CENPN,
CENPP, CENPT, CEP120, CEP15, CEP152, CEP19, CEP192, CEP350, CEP57, CEP72, CEP76, CEP95, CEPT1, CES2, CFAP107, CFAP43, CFAP57, CFAP69, CFAP90, CFLAR, CFTR, CHCHD2, CHCHD3, CHD2, CHEK2P2,
CHI3L2, CHL1, CHM, CHODL, CHRM2, CIAO2B, CISH, CLDND1, CLEC14A, CLEC2A, CLEC2B, CLEC6A, CLGN, CLN5, CLNS1A, CLPTM1L, CMA1, CMC2, CMSS1, CNN3, CNOT9, CNTN1, CNTNAP2, CNTNAP5, COA4,
COCH, COG4, COG6, COL24A1, COL25A1, COMT, COPS5, COPS7B, COQ5, COX10, COX16, COX17, COX4I1, COX7A2, COX7C, CPB2, CPNE1, CRADD, CRIM1, CRIPAK, CSDE1, CSNK2A1, CSTF2, CSTF2T, CSTF3,
CTAGE10P, CTDSP2, CTHRC1, CTSL, CTSO, CTXN2, CUL2, CWC15, CWC25, CXADR, CYB561A3, CYB5A, CYB5R4, CYBC1, CYP17A1, CYP19A1, CYP1B1, CYP26C1, CYP51A1, CYTH3, DAAM1, DAB1, DAOA, DBF4, DBIL5P2,
DCAF6, DCAF7, DCAF8L1, DCAF8L2, DCLK1, DCP1B, DCTN3, DDI1, DDIT4, DDX10, DDX17, DDX28, DDX31, DDX3Y, DDX42, DDX5, DDX55, DDX59, DDX60L, DEFA3, DEFA6, DEFB124, DEFB128, DEFB129, DELEC1,
DENND2D, DENND6B, DERL2, DET1, DEUP1, DGCR5, DGKI, DGKQ, DHX40, DHX9, DIDO1, DIO3, DKC1, DKK1, DMAC1, DMC1, DMRTA2, DNAAF19, DNAAF5, DNAJA3, DNAJB1, DNAJB11, DNAJC28, DNAJC3, DNAJC7,
DNAL4, DNMBP, DOK6, DORIP1, DPM1, DPP6, DR1, DRAM2, DRD5, DRG1, DSC2, DSC3, DSCR9, DTD1, DTD2, DUS2, DUSP4, DYNLL2, DZIP1, EBF2, EBLN3P, EBNA1BP2, ECPAS, EDEM1, EDNRA,
EDRF1, EFNA5, EFTUD2, EGFEM1P, EGLN3, EHD2, EID1, EIF1, EIF1AY, EIF2A, EIF2AK4, EIF3IP1, EIF3L, EIF4A1, EIF4E, EIPR1, ELFN1, ELL2, ELMO1, EMC8, EMG1, EMID1, EML4, EMX2OS, ENAM,
ENO4, ENOSF1, ENPP2, ENTPD4, EP300, EPCIP, EPCIP-AS1, EPHA4, EPHA5, EPHA6, EPHA7, EPHX2, EPM2AIP1, ERBB2, ERCC5, ERCC6L2, ERCC6L2-AS1, ERICH3, ERP44, ERVMER34-1, ESD, ESF1, ESRP1, ESYT2, EWSR1,
EXD1, EXOC1, EXOSC2, F3, FA2H, FAAH, FAAH2, FAH, FAM117A, FAM135B, FAM153CP, FAM181A, FAM181B, FAM201A, FAM20B, FAM3B, FANCL, FANK1, FAR1, FAT2, FAT4, FBN2, FBXW8, FCMR, FDXR,
FEM1B, FEM1C, FERD3L, FEZF2, FGD3, FGF13, FGF2, FLJ13224, FLJ36000, FLJ37035, FLJ46361, FLT3, FNBP1L, FNDC3A, FOXA2, FOXB2, FOXG1, FOXI2, FOXO3B, FOXP2, FOXQ1, FOXR2, FOXRED2, FRMD1, FRMD6,
FTO, FUT9, FZD7, FZD8, GAB4, GABPB1, GABRA4, GADD45A, GALC, GALNT13, GALNT17, GALNTL6, GALR1, GART, GAS2L3, GAS5, GATA6, GBA1LP, GBE1, GBP5, GCAT, GCC1, GCNT1, GFAP, GGA1,
GGNBP2, GID8, GIMAP7, GINS3, GJA1, GLO1, GLRB, GLRX2, GMNN, GNA15, GNAI1, GNAI3, GNB1L, GNL3L, GOLGA5, GOLGB1, GOLIM4, GOLPH3, GP5, GPATCH2L, GPATCH8, GPBP1L1, GPC6, GPD2, GPN1,
GPR135, GPR17, GPR37, GPR50, GPR6, GPRASP2, GRAP2, GRB2, GREM1, GRID1, GRID2, GRIK1-AS2, GRIN2A, GRIN3A, GRK2, GRM7, GRM8, GRSF1, GSPT2, GSTM3, GTF2E1, GTF3C4, GTF3C5, GTPBP1, GTPBP10,
GTSE1, GUCD1, GUCY1A1, GUCY1A2, GUCY1B1, GULP1, GVINP1, H1-0, H1-4, H1-5, H1-6, H2AC14, H2AC18, H2AC8, H2AZ1, H2BC14, H2BC20P, H2BC8, H2BW1, H3C1, H4C11, H4C3, H4C6, HACD2, HACD3,
HAUS8, HCCS, HDAC3, HDAC6, HDAC9, HDDC2, HDDC3, HDGFL1, HENMT1, HEPHL1, HIRIP3, HIVEP3, HLTF, HMCN1, HMGCS1, HMGN3, HMGXB4, HNRNPH3, HNRNPU, HNRNPUL2, HNRNPUL2-BSCL2, HPS4, HPVC1, HS3ST1, HS3ST3B1,
HS3ST4, HS6ST3, HSBP1, HSD17B12, HSD17B4, HSF5, HSPA12A, HSPA2, HSPA8, HTR1A, HTR2B, HTR2C, HUS1, HYDIN, ICE2, ICOS, ID2, ID3, IDH2, IER5, IFI16, IFNW1, IFT122, IFT20, IFT46,
IFT88, IFTAP, IGF1R, IGIP, IL17A, IL17D, IL2RB, IL32, IL36A, IMP3, ING4, INO80, INO80E, INSM1, INSM2, INVS, IRS4, IRX5, ITGB8, ITK, ITM2A, ITPR3, JADE3, JAG1, JAML,
JHY, JMJD7, JMJD7-PLA2G4B, JRKL, KANSL3, KBTBD6, KCMF1, KCNA3, KCNA4, KCND2, KCNIP4, KCNJ5-AS1, KCNK9, KCNN2, KCNQ1OT1, KCNS3, KCNT2, KCTD18, KCTD8, KDM3B, KDM4D, KHDC1, KHDRBS2, KIAA1143, KIAA1328,
KIAA1549L, KIF11, KIF13B, KIF15, KIF16B, KIF26A, KIF27, KIF4A, KIR2DL3, KISS1, KIT, KL, KLC1, KLHL20, KLHL21, KLHL22, KLKB1, KLKP1, KLRC1, KNTC1, KPLCE, KPTN, KRABD5, KRR1, KRT32,
KRT38, KRTAP1-1, KRTAP10-5, KRTAP19-2, KRTAP4-4, KRTAP9-3, L3MBTL4, LACTB, LALBA, LAMA1, LAPTM4B, LAS1L, LCA5, LCK, LDHA, LDHB, LDOC1, LEKR1, LEP, LGMN, LIAS, LIG3, LIN28B, LIN7A, LINC00028,
LINC00304, LINC00421, LINC00442, LINC00473, LINC00477, LINC00588, LINC00612, LINC00652, LINC01465, LINC01559, LINC02693, LINC02872, LINC03147, LIX1L, LMAN1, LOC100128191, LOC100128398, LOC100128675, LOC100128788, LOC100129269, LOC100129361, LOC100129520, LOC100129726, LOC100129794, LOC100130386,
LOC100130451, LOC100130581, LOC100130673, LOC100130691, LOC100130849, LOC100130954, LOC100131060, LOC100131564, LOC100132273, LOC100132352, LOC100132707, LOC100133123, LOC100144602, LOC100190940, LOC100268168, LOC100270804, LOC100271722, LOC100287814, LOC100288911, LOC100289211, LOC100289511, LOC100289673, LOC100302401, LOC100499194, LOC100500773,
LOC100505681, LOC100505715, LOC100505738, LOC100505806, LOC100505826, LOC100505964, LOC100505967, LOC100506012, LOC100506172, LOC100506195, LOC100506207, LOC100506321, LOC100506714, LOC100506730, LOC100506810, LOC100506939, LOC100506994, LOC100507246, LOC100507600, LOC144571, LOC148824, LOC201617, LOC253039, LOC255654, LOC256880,
LOC283547, LOC284551, LOC284578, LOC284801, LOC285577, LOC285593, LOC286177, LOC338739, LOC339535, LOC339874, LOC374443, LOC387647, LOC389493, LOC389705, LOC392364, LOC400027, LOC400680, LOC401134, LOC401164, LOC401320, LOC401397, LOC440461, LOC440518, LOC440900, LOC440925,
LOC441177, LOC441242, LOC441455, LOC441601, LOC441666, LOC494127, LOC503519, LOC641518, LOC641746, LOC642236, LOC643339, LOC643441, LOC643623, LOC644656, LOC644936, LOC645166, LOC645206, LOC646214, LOC648740, LOC648809, LOC653653, LOC654342, LOC728558, LOC728606, LOC728819,
LOC729506, LOC729678, LOC729970, LOC730102, LOC91948, LOC93622, LONP1, LOX, LPCAT2, LRATD1, LRCH1, LRG1, LRIF1, LRIT2, LRP1B, LRP6, LRPAP1, LRR1, LRRC3, LRRC3B, LRRTM1, LTB4R2, LUZP4, LYPD1, LYPD6,
LZTR1, M6PR, MACF1, MAGEB10, MAGEB2, MAGEC3, MAGI2, MAGI2-AS3, MAMLD1, MAN2A1, MAOA, MAP2K5, MAP3K2, MAPK1IP1L, MAPK3, MAPK4, MAPKAPK3, MARCHF1, MARCHF3, MASTL, MATN3, MBD4, MBL2, MCFD2, MCL1,
MCM3AP, MCU, MDGA2, MDH1, MED15, MED19, MED4, MED9, MEG3, MEOX2, MEP1A, MEP1B, MEPCE, MEST, METTL13, METTL25, METTL26, METTL3, MFSD11, MGC12916, MGME1, MICU2, MICU3, MIEF1, MIER2,
MIF, MIF-AS1, MINDY3, MIR103A2, MIR103B2, MIR1204, MIR1206, MIR1262, MIR127, MIR1281, MIR1297, MIR1301, MIR1306, MIR134, MIR142, MIR1469, MIR17, MIR18A, MIR1911, MIR19A, MIR203A, MIR203B, MIR218-1, MIR218-2, MIR2277,
MIR3147, MIR3148, MIR3175, MIR3199-1, MIR3199-2, MIR32, MIR339, MIR3610, MIR3614, MIR3618, MIR3656, MIR3689A, MIR3689B, MIR3689C, MIR3689D1, MIR3689D2, MIR3689E, MIR3689F, MIR378D2, MIR382, MIR3928, MIR4264, MIR4275, MIR4290, MIR4303,
MIR431, MIR4322, MIR433, MIR4422, MIR4461, MIR4470, MIR4473, MIR4500HG, MIR4514, MIR4515, MIR452, MIR4634, MIR4674, MIR4683, MIR4685, MIR4699, MIR4727, MIR4738, MIR4743, MIR4764, MIR4766, MIR4778, MIR4779, MIR485, MIR495,
MIR504, MIR525, MIR543, MIR548X, MIR572, MIR605, MIR613, MIR618, MIR622, MIR632, MIR636, MIR658, MIR663A, MIR668, MIR708, MIR888, MIR890, MIR891A, MIR891B, MIR938, MIRLET7I, MIS18BP1, MKI67, MLC1, MLH1,
MLNR, MLPH, MMADHC, MMD, MMP16, MMS22L, MNDA, MNS1, MOCS3, MON1A, MON2, MPC2, MPP3, MR1, MROH8, MROH9, MRPL16, MRPL17, MRPL19, MRPL54, MRPS18A, MRPS22, MRPS30, MRS2P2, MS4A6A,
MSI2, MSL2, MSR1, MST1P2, MTA2, MTARC1, MTFR1L, MTMR3, MTMR9, MTRF1, MTX3, MVB12B, MYADML, MYBPC1, MYLK-AS1, MYO16, MYO18B, MYO5B, MYO9B, MYRIP, N4BP2L2, N4BP3, NAA11, NAPEPLD, NAPSB,
NAXD, NBAS, NBPF7P, NCAM2, NCKAP1L, NCOA3, NCOA7, NCOR1P1, NDC1, NDUFA6, NDUFAF5, NDUFC2, NDUFC2-KCTD14, NEB, NEBL, NET1, NEXMIF, NGDN, NHSL1-AS1, NINL, NIPAL3, NKIRAS2, NKTR, NKX2-8, NKX6-1,
NKX6-2, NLRP5, NMD3, NOL4, NOL8, NOLC1, NONO, NOVA1, NPBWR1, NPC1, NPY1R, NR0B1, NR1I3, NR4A3, NRAS, NRBF2, NRG1, NRK, NRXN1, NSG2, NSMCE4A, NT5DC1, NUBPL, NUDC, NUDT13,
NUDT15, NUDT16, NUDT21, NUDT22, NUDT4, NUDT4B, NUP210P1, NUP214, NUP50, NUP58, NUP85, NUP88, NUTF2, NXPH2, OBI1, ODZ3, OGFOD1, OGFRL1, OLIG1, ONECUT2, OR10A4, OR10H3, OR10H4, OR10K1, OR10R2,
OR13F1, OR1B1, OR1D2, OR1F1, OR1J4, OR2AK2, OR2L13, OR2L2, OR2M1P, OR2M5, OR2T1, OR2T12, OR4A16, OR4B1, OR4C6, OR4D5, OR4K1, OR4K17, OR4K5, OR4M2, OR4N3P, OR4P4, OR4Q3, OR51I1, OR51M1,
OR51S1, OR52L1, OR5AR1, OR5D18, OR5I1, OR5P3, OR6P1, OR6Y1, OSM, OSMR, OXR1, OXTR, P2RX2, P2RY10, P3H1, PAAF1, PACRG, PACS2, PAGE5, PAPOLA, PAPPA, PARM1, PARP14, PARP8, PATE2,
PAX1, PAX9, PAXBP1, PBLD, PC, PCDH10, PCDH20, PCDH9, PCDHA3, PCDHB17P, PCDHB5, PCDHB6, PCDHGA6, PCGF2, PCIF1, PCNA-AS1, PCP4L1, PCSK6, PCSK7, PCTP, PDE10A, PDE3B, PDE4B, PDGFD, PDGFRA,
PDIK1L, PDK1, PDP1, PDZD11, PDZD2, PEG10, PER3P1, PEX12, PEX7, PGAP3, PGAP4, PGGT1B, PGK1, PGLS, PGR, PHAX, PHB2, PHC3, PHF19, PHF20L1, PHF5A, PHGDH, PHYHIPL, PIAS1, PIAS3,
PIGH, PIGX, PIK3R6, PIM1, PIP, PIP4K2C, PIP5K1P1, PLA2G6, PLD4, PLEKHG7, PLIN2, PLS3, PLXDC2, PM20D1, PMVK, PNRC2, POLE4, POLH, POLR2L, POLR2M, POM121L12, POTEH, POU3F4, PPARA, PPFIBP2,
PPIG, PPM1F, PPP1R2C, PPP1R3B, PPP1R3G, PRC1, PRDM14, PRDM16-DT, PRDM9, PRH1-PRR4, PRKACG, PRKCH, PRKD1, PRKN, PRMT3, PRMT5, PRMT6, PRMT9, PRPF39, PRR11, PRR16, PRRC2C, PRSS42P, PRSS58, PSAP,
PSD4, PSMA1, PSMA3-AS1, PSMA6, PSMA7, PSMB1, PSMB6, PSMB7, PSMC5, PSMD5, PSMD7, PSPC1, PSPH, PTF1A, PTGDR, PTGES3, PTGR1, PTMA, PTP4A2, PTPRM, PTPRN2, PUM3, PXMP4, PYGO1, PYY2,
R3HCC1L, RAB20, RAB32, RAB38, RAB39A, RAB3C, RAB7A, RABL3, RAC2, RAD21, RAD21-AS1, RAD21L1, RAD51C, RAD54B, RAD9B, RAG2, RAMAC, RANBP10, RANBP17, RAPH1, RARRES1, RASAL2, RASD1, RASGRF2, RASL10A,
RASL11B, RAX, RBBP5, RBBP6, RBM12, RBM17, RBM25, RBM26-AS1, RBM39, RBM44, RBM45, RBMXL3, RBMY1F, RBMY2FP, RCBTB2, RCSD1, RDH16, RELL2, REPIN1, RETREG3, RFC2, RFPL4A, RFWD3, RGCC, RGMB,
RGS17, RGS22, RHBDD3, RHEB, RHOH, RHOV, RIC8B, RIMBP2, RNASEH2B, RNF111, RNF130, RNF148, RNF168, RNF180, RNF185, RNF19B, RNF214, RNF216, RNF216P1, RNF217-AS1, RNU5F-1, ROCK1P1, ROGDI, RP11-165H20.1, RP9P,
RPA2, RPAIN, RPE, RPF1, RPF2, RPGRIP1L, RPL11, RPL13A, RPL13AP5, RPL19, RPL22, RPL23, RPL26L1, RPL3, RPL30, RPL9, RPN1, RPN2, RPP30, RPRD1B, RPRM, RPS14, RPS25, RPS6KC1, RRP15,
RSL24D1, RSRC2, RTCB, RTL10, RTL4, RTL6, RTRAF, RUNDC1, RUNDC3B, RYBP, S100A10, S1PR2, SACK1D, SAE1, SAMD5, SAMM50, SAP18, SASH3, SATL1, SAV1, SCAMP3, SCARNA17, SCARNA18, SCIN, SDHAF3,
SDHAF4, SDR42E1, SEC11C, SEC16A, SEC22C, SEC61B, SEC61G, SEL1L2, SELL, SEMA5A, SEMA6D, SEPTIN11, SERF2-C15ORF63, SERP1, SERPINI1, SERTAD4, SERTAD4-AS1, SESN3, SET, SETX, SF3A1, SF3B3, SF3B4, SFPQ, SGCE,
SGTA, SH3GLB2, SHANK2, SHANK3, SHC3, SHISA3, SHISA6, SHLD1, SIRPB1, SIRPD, SIT1, SKA2, SKOR1, SLC13A5, SLC16A6, SLC16A7, SLC16A9, SLC22A3, SLC25A21, SLC25A3, SLC25A40, SLC26A4, SLC27A6, SLC2A9, SLC30A10,
SLC33A1, SLC35A3, SLC35B3, SLC35F1, SLC35G5, SLC38A10, SLC38A9, SLC3A2, SLC43A3, SLC45A2, SLC46A2, SLC66A1LP, SLC6A14, SLC6A2, SLC6A5, SLC9C2, SLCO5A1, SLFN12L, SLIT2, SLITRK3, SLITRK5, SMARCC1, SMARCD1, SMARCE1, SMC2,
SMIM15, SMIM8, SNAP25, SNAP91, SNHG1, SNHG15, SNHG7, SNIP1, SNORA17A, SNORA21, SNORA70C, SNORA70G, SNORA9, SNORD113-2, SNORD113-5, SNORD114-1, SNORD114-14, SNORD114-15, SNORD114-16, SNORD114-17, SNORD114-18, SNORD114-3, SNORD114-4, SNORD1C, SNORD25,
SNORD26, SNORD27, SNORD28, SNORD29, SNORD43, SNORD50A, SNORD50B, SNORD59A, SNORD74, SNORD75, SNORD76, SNORD77, SNPH, SNRPB2, SNRPD1, SNRPF, SNX14, SNX16, SNX19, SNX5, SON, SORCS1, SORCS3, SOSTDC1, SOWAHB,
SOX11, SOX30, SOX4, SP5, SPACA7, SPAG16, SPATA18, SPATA31F2P, SPATA31H1, SPATA41, SPATA7, SPC25, SPECC1, SPECC1L, SPHKAP, SPIDR, SPIN3, SPN, SPOP, SPSB4, SPTLC2, SPTSSA, SPTSSB, SPTY2D1, SRP9,
SRRD, SRSF3, SRSF5, SSR3, SSTR1, ST13, ST7-OT3, ST8SIA4, ST8SIA6, STAM2, STEAP2, STK38L, STK4, STPG1, SUMO1P3, SUN5, SUPT20H, SUPT4H1, SURF6, SV2C, SWAP70, SYNE3, SYT10, SYT9, TAB1,
TAB3, TADA2A, TAF15, TAF1D, TAF7, TAOK2, TARM1, TAS2R39, TASOR, TBC1D12, TBC1D16, TBCCD1, TBP, TBX18, TCEAL8, TCERG1, TCERG1L, TCHH, TDRG1, TEC, TEKT4P2, TENT5A, TES, TEX14, TEX19,
TFAP2C, TFDP2, TFIP11, TFRC, THAP12, THEM4, THRAP3, THRB, THSD4, TIFA, TIMM22, TLR7, TLX3, TM2D1, TM9SF4, TMCC3, TMCO5A, TMED1, TMEM106A, TMEM106B, TMEM168, TMEM178A, TMEM192, TMEM200C, TMEM26,
TMEM263, TMEM33, TMEM64, TMEM71, TMPO, TMPRSS12, TMPRSS5, TMSB4X, TMTC2, TMX1, TMX2, TMX2-CTNND1, TNFAIP1, TNFAIP3, TNFSF11, TNFSF8, TNKS2, TNR, TNRC6A, TOB2, TOMM22, TOPAZ1, TOR2A, TOX, TP53,
TPBG, TPD52L1, TPGS2, TPRKB, TPX2, TRA2B, TRANK1, TRAPPC12, TRAPPC2B, TRAPPC4, TRIM24, TRIM32, TRIM37, TRIM4, TRIM44, TRIM48, TRIM68, TRIM9, TRIML1, TRIML2, TRMT9B, TRPC4AP, TRPC5, TRPC6, TRPT1,
TRPV2, TSGA13, TSLIG2, TSNAX, TSNAX-DISC1, TSNAXIP1, TSPAN4, TSPAN5, TSPAN8, TSPYL5, TSPYL6, TSSK1B, TSSK4, TTC3P1, TTF2, TTLL12, TTLL7, TTTY11, TTTY14, TTTY5, TTYH1, TUBA1B, TUBA3C, TUBG1, TUBG2,
TUBGCP6, TUFM, TUT4, TWIST1, TXNRD1, TXNRD2, TYMP, TYRP1, TYW2, UBAC1, UBALD2, UBB, UBC, UBE2C, UBE2J1, UBE2L6, UBE2QL1, UBL5, UBQLN1, UBXN4, UFD1, UGT1A10, UGT1A4, UGT8, UHMK1,
UHRF2, ULBP1, ULK2, UMPS, UNC5C, UNC5D, UNK, UPP1, UQCC3, URB1, URB1-DT, URM1, USP36, USP8, USP9Y, USPL1, UTP11, UTP23, UTP3, VAC14, VAMP2, VAMP3, VANGL1, VAPB, VAT1L,
VAX1, VCPIP1, VCX, VEGFA, VIPR2, VPS13B, VPS13C, VPS29, VSNL1, VSTM2B, VTA1, VTI1B, VWDE, WASF2, WBP1L, WDPCP, WDR33, WDR36, WDR37, WDR90, WFDC10B, WFDC8, WT1, WT1-AS, WWTR1-AS1,
XBP1, XPNPEP3, XPO5, XPO7, XRN2, YDJC, YJU2B, YOD1, YPEL2, YTHDC2, YWHAE, YWHAH, YWHAH-AS1, YWHAQ, YY1, ZBBX, ZBED6, ZBTB1, ZBTB16, ZBTB17, ZBTB20-AS1, ZBTB37, ZBTB40, ZBTB41, ZBTB43,
ZBTB6, ZC3H11A, ZC3H12B, ZC3H12C, ZC3HAV1, ZCCHC3, ZCCHC7, ZCWPW1, ZCWPW2, ZDHHC20, ZFP36L2, ZFP41, ZFY, ZFYVE1, ZHX1-C8orf76, ZIC3, ZKSCAN2, ZKSCAN7, ZMAT1, ZMAT2, ZMYM1, ZNF101, ZNF117, ZNF135, ZNF14,
ZNF143, ZNF154, ZNF174, ZNF18, ZNF181, ZNF200, ZNF207, ZNF208, ZNF221, ZNF229, ZNF235, ZNF239, ZNF256, ZNF257, ZNF263, ZNF264, ZNF274, ZNF280B, ZNF280C, ZNF280D, ZNF283, ZNF302, ZNF32-AS3, ZNF324B, ZNF329,
ZNF331, ZNF354C, ZNF383, ZNF384, ZNF385D, ZNF433, ZNF449, ZNF45, ZNF479, ZNF485, ZNF486, ZNF488, ZNF492, ZNF507, ZNF518A, ZNF518B, ZNF534, ZNF547, ZNF548, ZNF560, ZNF562, ZNF565, ZNF578, ZNF606, ZNF671,
ZNF680, ZNF681, ZNF682, ZNF70, ZNF716, ZNF724, ZNF726, ZNF735, ZNF737, ZNF74, ZNF75D, ZNF814, ZNF839, ZNF84, ZNF879, ZNF90, ZNF98, ZNF99, ZP4, ZRANB2, ZSCAN12P1, ZSCAN23, ZSCAN25, ZSCAN32
